ATL3
Homo sapiens, Enrichr library BioPlex 2017

Set type: proteins that physically interact with the named protein or belong to its complex
Resource: http://bioplex.hms.harvard.edu/

Genes (17):
GRPR, LPAR4, C5AR2, GDE1, APLNR, SLC22A16, SLC2A12, SLC5A5, SLC17A2, CNGA3, CD70, LAMP3, LPAR6, HS3ST2, RTN4, MAS1, ADGRG5
